Organism: Homo sapiens
Source: miEAA, NPInter mature

microRNAs (4):
- hsa-miR-1249-3p
- hsa-miR-204-3p
- hsa-miR-211-3p
- hsa-miR-665

microRNA set: RP11-483H20.4
